Set: SPT7
Species: Saccharomyces cerevisiae
Database: YeastEnrichr library PPI Hubs BioGRID 2018
Set type: interaction partners of the named gene

Genes (177):
CLA4, ASF1, NUT2, HSP82, SVF1, SSZ1, SPT3, SUP35, YNL208W, UBR1, MRL1, RRP15, IKI3, YEF3, DST1, SRP1, SPT20, HCM1, MOT1, PRP43, HHF2, SEF1, TAF14, ADA2, FRS2,
RPP2B, CNA1, SHS1, RPL12A, PDC5, CHA1, CCT8, RVB1, SCJ1, GCN4, TPS1, CHD1, TAF8, UBP15, RTG2, PEP4, HSF1, SPT21, TIM13, TAF12, UTP20, RPC40, IL1A, ERB1, HTA2,
RPP1A, CBF5, SEC26, SPT7, NUP1, CTS2, DIT1, TUB2, RPP2A, IKI1, RCK1, HSP26, RPP0, GAL4, NOP58, CCL1, MDJ1, MYO4, SPT16, TIF4631, TAF9, RPT2, SRV2, TAF10, RPL30,
SPT5, CAJ1, PIL1, ADR1, NEW1, HEK2, ADH1, MPD2, NUP116, NGG1, ISW1, MRPL13, BRX1, SSA3, ARP2, RPT6, CLU1, VMA8, CSE1, ROK1, SGF29, IDH1, RTF1, SGF73, MCM6,
CCT2, CFT1, MRC1, FAB1, SRB6, SWH1, RIX7, PAA1, HSP42, SEC18, CKA2, SWI5, MYO2, TAF5, PGM1, ARO1, CCT3, PFK2, HSC82, SGF11, TRA1, MEC1, GLE2, YLR157C-B, VMA6,
SPT10, CLC1, SAN1, OSH6, PUF3, MPT5, POL5, CDC48, VPS74, CSE4, RPP1B, TDH2, RPA190, PSP1, SUB2, STE12, HFI1, RVB2, RIE1, TIF1, TSA1, YAP1, RVS167, ECM22, RPL2A,
RPB5, CCR4, SPT8, CDC3, GCN5, HHF1, PPN1, RVS161, CDC53, TEF4, SPT15, RPN2, ARC1, HHT1, GFA1, SNU13, FAA4, TAF6, GAR1, HHT2, CMD1, SUS1, DHH1, SSC1, CAP1,
UBP8, ATP7
